Gene set: university
Species: Homo sapiens
Database: Harmonizome dataset GeneRIF Biological Term Annotations
Set type: biological term
Association: gene-biological term associations from literature-supported statements describing functions of genes
Measurement: association by literature curation

Genes (8):
IGF1, AGXT, EGF, BCL2, CNGB3, HDGFL1, TIGIT, COMT
